Organism: Rattus norvegicus
Source: Rat Genome Database disease ontology annotations
Evidence codes: ISO sequence orthology

Genes annotated directly (1):
- Gatm (glycine amidinotransferase): ISO from CTD; ISO from OMIM; ISO from ClinVar PMID:11555793

Disease: AGAT deficiency
An amino acid metabolic disorder that has material basis in a mutation in the GATM gene resulting in deficiency of arginine:glycine amidinotransferase which then limits creatine synthesis.
Identifier: DOID:0050712
Synonyms: arginine:glycine amidinotransferase deficiency; CCDS3; cerebral creatine deficiency syndrome 3; creatine deficiency syndrome due to AGAT deficiency; GATM deficiency; L-Arginine:Glycine Aminidotransferase Deficiency
Parent terms: is a autosomal recessive disease; is a cerebral creatine deficiency syndrome; is a intellectual disability; is a Developmental Disabilities; is a speech disorder
